Organism: Pseudomonas aeruginosa PAO1
Source: Gene Ontology annotations
Aspect: biological process
Evidence codes: IBA biological aspect of ancestor

Genes annotated directly (2):
- mdoH (glucosyltransferase MdoH): involved in, IBA
- ndvB (glycosyl transferase): involved in, IBA

GO term: cellulose biosynthetic process
The chemical reactions and pathways resulting in the formation of cellulose, a linear beta1-4 glucan of molecular mass 50-400 kDa with the pyranose units in the -4C1 conformation.
Identifier: GO:0030244
Synonyms: cellulose anabolism; cellulose biosynthesis; cellulose formation; cellulose synthesis
Parent terms: is a cellulose metabolic process; is a beta-glucan biosynthetic process
